T-helper 17 cell differentiation (GO:0072539)
Mus musculus, miEAA, GO Annotations indirect mature

microRNAs (8):
mmu-miR-124-3p, mmu-miR-155-5p, mmu-miR-376b-3p, mmu-miR-26a-5p, mmu-miR-19b-3p, mmu-miR-149-5p, mmu-miR-758-3p, mmu-miR-17-5p
